Organism: Homo sapiens
Source: Gene Ontology annotations
Aspect: biological process
Evidence codes: IBA biological aspect of ancestor; IDA direct assay; IEA electronic annotation; IMP mutant phenotype; ISS sequence or structural similarity

Genes annotated directly (13):
- ARC (activity regulated cytoskeleton associated protein): involved in, ISS
- FMR1 (fragile X messenger ribonucleoprotein 1): involved in, ISS; IBA
- FXR1 (FMR1 autosomal homolog 1): involved in, IBA
- FXR2 (FMR1 autosomal homolog 2): involved in, IBA
- HNRNPA2B1 (heterogeneous nuclear ribonucleoprotein A2/B1): involved in, IBA
- KIF5C (kinesin family member 5C): involved in, ISS; IEA
- NXF1 (nuclear RNA export factor 1): involved in, IEA
- NXF2 (nuclear RNA export factor 2): involved in, IEA
- PEG10 (paternally expressed 10): involved in, ISS; IBA
- QKI (QKI, KH domain containing RNA binding): involved in, IDA (part of intracellular mRNA localization) PMID:37379838
- SLBP: involved in, IDA PMID:19155325; IBA
- ZFP36 (ZFP36 zinc finger CCCH-type): involved in, IMP PMID:17369404
- ZFP36L1 (ZFP36 like 1 zinc finger CCCH-type): involved in, IMP PMID:17369404

Further genes annotated to more specific terms (67):
- DDX39B (DExD-box helicase 39B)
- NUP88 (nucleoporin 88)
- NUP85 (nucleoporin 85)
- ERVK-6 (endogenous retrovirus group K member 6, envelope)
- NCBP3 (nuclear cap binding subunit 3)
- CHTOP (chromatin target of PRMT1)
- ZC3H11A (zinc finger CCCH-type containing 11A)
- THOC3 (THO complex subunit 3)
- DDX25 (DEAD-box helicase 25)
- NUP107 (nucleoporin 107)
- ERH
- RAE1 (ribonucleic acid export 1)
- THOC7 (THO complex subunit 7)
- UPF1 (UPF1 RNA helicase and ATPase)
- NUP93 (nucleoporin 93)
- SARNP (SAP domain containing ribonucleoprotein)
- RBM8A (RNA binding motif protein 8A)
- ZC3H11C (zinc finger CCCH-type containing 11C)
- THOC5 (THO complex subunit 5)
- MAGOH (mago homolog, exon junction complex subunit)
- SRSF3 (serine and arginine rich splicing factor 3)
- ENY2 (ENY2 transcription and export complex 2 subunit)
- FYTTD1 (forty-two-three domain containing 1)
- YTHDC1 (YTH N6-methyladenosine RNA binding protein C1)
- EIF4A3 (eukaryotic translation initiation factor 4A3)
- MAGOHB (mago homolog B, exon junction complex subunit)
- PABPN1 (poly(A) binding protein nuclear 1)
- SMG1
- ZC3H11B (zinc finger CCCH-type containing 11B)
- SMG6
- NCBP2 (nuclear cap binding protein subunit 2)
- THOC2 (THO complex subunit 2)
- NXT2
- TPR (translocated promoter region, nuclear basket protein)
- CASC3 (CASC3 exon junction complex subunit)
- NXT1
- NUP214 (nucleoporin 214)
- POLDIP3 (DNA polymerase delta interacting protein 3)
- AGFG1 (ArfGAP with FG repeats 1)
- THOC6 (THO complex subunit 6)
- RAN (RAN, member RAS oncogene family)
- CETN2 (centrin 2)
- LUZP4 (leucine zipper protein 4)
- SMG5
- ZC3H11D (zinc finger CCCH-type containing 11D)
- NUP160 (nucleoporin 160)
- DDX19A (DEAD-box helicase 19A)
- SEM1 (SEM1 26S proteasome subunit)
- NXF3 (nuclear RNA export factor 3)
- DDX19B (DEAD-box helicase 19B)
- THOC1 (THO complex subunit 1)
- MCM3AP (minichromosome maintenance complex component 3 associated protein)
- ALYREF (Aly/REF export factor)
- NCBP1 (nuclear cap binding protein subunit 1)
- NXF5 (nuclear RNA export factor 5)
- NCBP2L (nuclear cap binding protein subunit 2 like)
- DDX39A (DExD-box helicase 39A)
- XPO1 (exportin 1)
- PCID2 (PCI domain containing 2)
- GLE1 (GLE1 RNA export mediator)
- IWS1 (interacts with SUPT6H, CTD assembly factor 1)
- NUP133 (nucleoporin 133)
- EIF4E (eukaryotic translation initiation factor 4E)
- SMG7
- RBM15B (RNA binding motif protein 15B)
- CETN3 (centrin 3)
- UPF2

GO term: mRNA transport
The directed movement of mRNA, messenger ribonucleic acid, into, out of or within a cell, or between cells, by means of some agent such as a transporter or pore.
Identifier: GO:0051028
Parent terms: is a RNA transport
Child terms with annotated genes: mRNA export from nucleus (71)
